SLC30A5 (Homo sapiens): relations recorded in curated interaction databases

SLC30A5 interacts with ABCC2 (BioGRID) [PMID 22939629]; ARL1 (BioGRID) [PMID 35844135]; ARL4C (BioGRID) [PMID 35844135]; ATP6V0A1 (BioGRID) [PMID 22939629]; ATP6V1B1 (BioGRID) [PMID 22939629]; ATP6V1E1 (BioGRID) [PMID 22939629]; AVPR2 (BioGRID) [PMID 33961781]; B3GAT1 (BioGRID) [PMID 34079125]; B3GNT3 (IntAct/BioGRID) [PMID 26186194, 28514442, 33961781]; B3GNT7 (BioGRID) [PMID 33961781]; BET1 (IntAct/BioGRID) [PMID 29568061]; BTNL9 (BioGRID) [PMID 33961781]; C5AR1 (BioGRID) [PMID 33961781]; CCR6 (BioGRID) [PMID 33961781]; CD70 (IntAct/BioGRID) [PMID 28514442, 33961781]; CD79B (IntAct/BioGRID) [PMID 28514442, 33961781]; CD83 (IntAct/BioGRID) [PMID 28514442, 33961781]; CFAP107 (BioGRID) [PMID 33961781]; CHRNA9 (IntAct/BioGRID) [PMID 26186194, 28514442, 33961781]; CLEC4C (BioGRID) [PMID 33961781]; CLPSL1 (IntAct/BioGRID) [PMID 26186194, 28514442, 33961781]; CRELD1 (BioGRID) [PMID 33961781]; CSGALNACT2 (IntAct/BioGRID) [PMID 28514442, 33961781]; CX3CL1 (BioGRID) [PMID 33961781]; CYB5B (BioGRID) [PMID 33961781].
SLC30A5 interacts with CYB5D2 (IntAct/BioGRID) [PMID 28514442, 33961781]; DNM2 (BioGRID) [PMID 22939629]; DPEP1 (IntAct/BioGRID) [PMID 28514442, 33961781]; EBAG9 (BioGRID) [PMID 34079125]; ELAVL1 (BioGRID) [PMID 19322201]; ERGIC2 (BioGRID) [PMID 34079125]; ESR2 (BioGRID) [PMID 29509190]; FAM234A (BioGRID) [PMID 33961781]; FHIP2A (IntAct/BioGRID) [PMID 34882091]; FPR2 (IntAct/BioGRID) [PMID 28514442, 33961781]; FUT3 (IntAct/BioGRID) [PMID 28514442, 33961781]; GBF1 (BioGRID) [PMID 31519766]; GJA1 (BioGRID) [PMID 34079125]; GJD3 (BioGRID) [PMID 34079125]; GORASP2 (BioGRID) [PMID 33961781, 35271311]; GPR12 (BioGRID) [PMID 33961781]; GPR17 (BioGRID) [PMID 33961781]; HCRTR2 (BioGRID) [PMID 33961781]; HNRNPD (BioGRID) [PMID 22939629]; HSD3B7 (BioGRID) [PMID 34079125]; IL1R2 (IntAct/BioGRID) [PMID 28514442, 33961781]; IL2RA (BioGRID) [PMID 33961781]; IPPK (IntAct/BioGRID) [PMID 28514442, 33961781]; KCNJ2 (IntAct) [PMID 32541000]; KIR2DL4 (BioGRID) [PMID 33961781].
SLC30A5 interacts with KRTCAP2 (BioGRID) [PMID 33961781]; LAMP1 (BioGRID) [PMID 34079125]; LAMP2 (BioGRID) [PMID 34079125]; LAMP3 (BioGRID) [PMID 34079125]; LPAR1 (BioGRID) [PMID 26186194, 33961781]; MAS1 (IntAct/BioGRID) [PMID 28514442, 33961781]; MDFI (BioGRID) [PMID 33961781]; METTL9 (BioGRID) [PMID 33961781]; NIPAL1 (BioGRID) [PMID 33961781]; NRAS (IntAct/BioGRID) [PMID 30194290]; NT5E (BioGRID) [PMID 22939629]; NTSR1 (BioGRID) [PMID 33961781]; NUCKS1 (BioGRID) [PMID 35271311]; NUP155 (BioGRID) [PMID 34079125]; OPALIN (BioGRID) [PMID 33961781]; OTULINL (BioGRID) [PMID 31056421]; P2RY2 (BioGRID) [PMID 33961781]; RAB1A (BioGRID) [PMID 35271311]; RAB2A (BioGRID) [PMID 34079125]; RAB5C (BioGRID) [PMID 34079125]; RAB7A (BioGRID) [PMID 34432599]; RAC2 (BioGRID) [PMID 31871319]; RAC3 (BioGRID) [PMID 31871319]; RHOA (BioGRID) [PMID 31871319]; RHOC (BioGRID) [PMID 31871319].
SLC30A5 interacts with RHOQ (BioGRID) [PMID 31871319]; RIC3 (IntAct/BioGRID) [PMID 26186194, 28514442, 33961781]; RNF128 (BioGRID) [PMID 32614325]; S1PR4 (BioGRID) [PMID 33961781]; SAR1A (BioGRID) [PMID 35844135]; SAR1B (BioGRID) [PMID 35844135]; SCIN (BioGRID) [PMID 35271311]; SEC62 (BioGRID) [PMID 33961781]; SLC22A4 (BioGRID) [PMID 33961781]; SLC24A3 (BioGRID) [PMID 33961781]; SLC30A6 (IntAct/BioGRID) [PMID 19759014, 21402707, 25657003, 35271311]; SPPL2B (IntAct/BioGRID) [PMID 28514442, 33961781]; SRSF1 (BioGRID) [PMID 22939629]; TCIRG1 (BioGRID) [PMID 22939629]; TCTN3 (IntAct/BioGRID) [PMID 26638075]; TGOLN2 (IntAct/BioGRID) [PMID 29568061]; TMED10 (BioGRID) [PMID 33961781, 35271311]; TMED7 (BioGRID) [PMID 33961781]; TMEM129 (BioGRID) [PMID 32614325]; TMEM17 (IntAct/BioGRID) [PMID 26638075]; TMEM216 (IntAct/BioGRID) [PMID 26638075]; TMEM74 (BioGRID) [PMID 33961781]; TPRA1 (IntAct/BioGRID) [PMID 28514442, 33961781]; VAMP2 (BioGRID) [PMID 22939629]; ZFPL1 (BioGRID) [PMID 34079125].